microRNA set: RBAK
Species: Homo sapiens
Database: miEAA, NPInter mature

microRNAs (40):
- hsa-miR-3065-3p
- hsa-miR-30c-1-3p
- hsa-miR-615-3p
- hsa-miR-367-3p
- hsa-miR-30d-3p
- hsa-miR-7-2-3p
- hsa-miR-92a-1-5p
- hsa-miR-548x-3p
- hsa-miR-103b
- hsa-miR-29c-3p
- hsa-miR-92b-3p
- hsa-miR-4328
- hsa-miR-135a-5p
- hsa-miR-2113
- hsa-miR-363-3p
- hsa-miR-7-1-3p
- hsa-miR-452-3p
- hsa-miR-1208
- hsa-miR-3119
- hsa-miR-29a-3p
- hsa-miR-29b-2-5p
- hsa-miR-497-3p
- hsa-miR-148b-3p
- hsa-miR-30e-3p
- hsa-miR-455-3p
- hsa-miR-381-3p
- hsa-miR-300
- hsa-miR-548o-3p
- hsa-miR-30a-3p
- hsa-miR-144-3p
- hsa-miR-1178-3p
- hsa-miR-4313
- hsa-miR-513a-3p
- hsa-miR-25-3p
- hsa-miR-590-3p
- hsa-miR-30b-3p
- hsa-miR-135b-3p
- hsa-miR-32-3p
- hsa-miR-143-3p
- hsa-miR-378a-5p
